mannose-1-phosphate guanylyltransferase (GTP) activity
Drosophila melanogaster, Gene Ontology annotations

Catalysis of the reaction: alpha-D-mannose 1-phosphate + GTP = diphosphate + GDP-alpha-D-mannose.

Identifier: GO:0004475
Synonyms: GTP:mannose-1-phosphate guanylyltransferase activity
Parent terms: is a guanylyltransferase activity
Aspect: molecular function
Evidence codes: IBA biological aspect of ancestor; IEA electronic annotation; ISS sequence or structural similarity

Genes annotated directly (1):
- Gmppb (GDP-mannose pyrophosphorylase B): enables, IEA; ISS; IBA

Shown not to apply (1):
- Gmppa (GDP-mannose pyrophosphorylase A): enables, ISS
